# fatty acid elongation, polyunsaturated fatty acid (GO:0034626)

Organism: Caenorhabditis elegans
Source: WormEnrichr library Coexpression Predicted GO Biological Process 2018
Set type: genes predicted for the term from their co-expression with genes already linked to it

Genes (199):
bckd-1B, kcc-1, F32H5.1, asb-2, aat-4, ldp-1, acl-7, srf-3, let-754, gta-1, sma-5, srdh-1, gcy-12, copb-1, cpr-4, ech-5, drd-1, ltah-1.2, copg-1, cpz-2, alp-1, wars-1, ctsa-1.1, C18B2.5, anp-1,
mans-2, fat-6, grd-5, pgp-3, vha-4, rpsa-1, mppa-1, bcat-1, T16G12.1, strt-10, F56F10.1, erfa-1, cpr-6, zipt-2.1, acdh-1, men-1, prdh-1, C38H2.2, aqp-7, acox-1.4, gba-4, F35C8.5, elo-2, folt-2, C14H10.3,
abhd-3.2, hpo-8, oatr-1, elo-5, nspg-6, aagr-2, vha-12, fce-1, smp-2, nstp-2, ndus-8, asp-3, cyc-1, fat-4, hphd-1, catp-7, tmem-135, ctsa-3.1, haf-4, asg-2, sqt-1, pcp-4, pmt-1, dpy-4, asp-2,
pcp-2, amt-4, dpyd-1, aat-6, acs-1, aman-3, nkb-3, rpl-6, pph-5, csq-1, nduf-9, copa-1, fars-1, C26B9.5, trak-1, hsp-60, asp-5, hpd-1, AC3.5, sptl-1, zip-3, haf-9, gsnl-1, ZC434.9, Y47G6A.19,
gba-1, rhr-1, phb-1, gly-5, lon-3, ctsa-2, tsn-1, slc-36.2, B0303.11, Y41D4A.4, W03D8.8, asp-1, nuo-5, pept-1, fshr-1, ahcy-1, T25B9.9, vha-16, acox-1.5, R07E3.1, ets-4, coq-8, elo-3, tnt-2, klf-1,
atad-3, mlc-1, K12H4.7, mrps-15, lev-11, adt-2, got-1.2, rps-4, tpi-1, pgm-1, eelo-2, gcp-2.1, mrp-3, erm-1, nhx-2, bas-1, lon-8, pcp-1, cept-1, Y32F6A.4, abt-4, dpy-13, inx-16, spl-1, rps-8,
aagr-1, lipl-5, elo-1, hyl-2, unc-27, nas-37, T02G5.7, sec-23, F09E5.3, act-5, hpo-29, K02F3.2, zipt-13, dpy-5, gas-1, cyp-35A2, sqt-2, tufm-1, dhs-28, itr-1, R102.4, vha-6, pcp-3, nhx-8, elo-6,
R09F10.1, abce-1, bli-3, C45E5.1, pmt-2, haao-1, kat-1, tdo-2, C01B10.3, pod-2, acox-1.2, dhcr-24, cpr-5, vha-20, Y7A5A.1, apy-1, lys-1, Y16B4A.2, ech-7, cnnm-2, C49C3.9, mxl-3, spg-7, C31H5.6
